Panel: Cerebral amyloid angiopathy
Organism: Homo sapiens
Source: PanelApp Australia gene panels (green: diagnostic grade; amber: borderline; red: low evidence)
This panel contains the genes that are associated with cerebral amyloid angiopathy. For differential diagnoses, the early-onset dementia panel is more suitable.
Parent terms: is a Neurology and neurodevelopmental disorders

Genes on the panel (7):
- CST3 (cystatin C): green, (monoallelic; Cerebral amyloid angiopathy MIM#105150) PMID:22435454 PMID:8866434
- PSEN1 (presenilin 1): green, (monoallelic; cerebral amyloid angiopathy MONDO:0005620) PMID:11701593 PMID:11079548
- APP (amyloid beta precursor protein): green, (monoallelic; Cerebral amyloid angiopathy, APP-related MONDO:0011583) PMID:16178030 PMID:11409420
- TTR (transthyretin): green, (monoallelic; cerebral amyloid angiopathy MONDO:0005620) PMID:35040071 PMID:8579098
- PSEN2 (presenilin 2): amber, (monoallelic; cerebral amyloid angiopathy MONDO:0005620) PMID:9450781 PMID:26888304
- PRNP (prion protein (Kanno blood group)): green, (monoallelic; PrP systemic amyloidosis MONDO:0018339) PMID:8570627 PMID:19225789
- ITM2B (integral membrane protein 2B): green, (monoallelic; Cerebral amyloid angiopathy MONDO:0005620) PMID:10391242 PMID:10781099
